Organism: Gallus gallus
Source: miRDB v6.0
Method: targets predicted by MirTarget, scored from 50 to 100; a score above 80 is most likely real

Predicted targets, score 80 to 90 (14):
- PALM2AKAP2 (PALM2-AKAP2 fusion)
- BPTF (bromodomain PHD finger transcription factor)
- ERG (ETS transcription factor ERG)
- CDC16 (cell division cycle 16)
- SLC4A4 (solute carrier family 4 member 4)
- TATDN3 (TatD DNase domain containing 3)
- CEP44 (centrosomal protein 44)
- CCDC77 (coiled-coil domain containing 77)
- RCN1 (reticulocalbin 1)
- LOC419333 (formin-like protein 16-like)
- USP6NL (USP6 N-terminal like)
- NRXN1 (neurexin 1)
- KATNBL1 (katanin regulatory subunit B1 like 1)
- RRAGD (Ras-related GTP binding D)

Predicted targets, score 90 to 100 (9):
FLRT3, NAP1L1, TAX1BP1, XG, ARID2, YWHAZ, CBP8O2A, GOLT1B, JUN

Transcript models since retired from RefSeq, score 80 or more (12):
XM_004937551 XM_015291781 XM_015278017 XM_015296731 XM_015278020 XM_417378 XM_004937554 XM_015276539 XM_015273517 XM_015287341 XM_015302612 XM_015299194

microRNA: gga-miR-12224-3p
